Organism: Saccharomyces cerevisiae S288C
Source: Saccharomyces Genome Database phenotype annotations

Genes whose perturbation gives this phenotype (18):
- CCH1 (calcium channel protein CCH1): null, classical genetics PMID:41427904
- CDC1 (putative lipid phosphatase CDC1): conditional, classical genetics, permissive temperature (25°C) PMID:18332110
- FET3 (ferroxidase FET3): null, systematic mutation set PMID:27094270
- FTR1 (high-affinity iron permease FTR1): null, systematic mutation set PMID:27094270
- GRE2 (methylglyoxal reductase (NADPH-dependent) GRE2): null, classical genetics PMID:16598690
- MID1 (Mid1p): null, classical genetics PMID:41427904
- MSN4 (stress-responsive transcriptional activator MSN4): reduction of function, systematic mutation set PMID:34663920
- PEF1 (Pef1p): null, classical genetics PMID:17640275
- PHO23 (Pho23p): reduction of function, systematic mutation set PMID:34663920
- PMR1 (Ca(2+)/Mn(2+)-transporting P-type ATPase PMR1): null, classical genetics PMID:9571246
- SLT2 (mitogen-activated serine/threonine-protein kinase SLT2): reduction of function, systematic mutation set PMID:34663920
- SMF1 (divalent metal ion transporter SMF1): null, classical genetics PMID:8643535; null, classical genetics PMID:10930410
- SMF2 (divalent metal ion transporter SMF2): null, classical genetics PMID:10930410
- SMF3 (putative divalent metal ion transporter SMF3): null, classical genetics PMID:10930410
- SNF1 (AMP-activated serine/threonine-protein kinase catalytic subunit SNF1): reduction of function, systematic mutation set PMID:34663920
- SSK2 (mitogen-activated protein kinase kinase kinase SSK2): reduction of function, systematic mutation set PMID:34663920
- SWI3 (Swi3p): reduction of function, systematic mutation set PMID:34663920
- VPS74 (Vps74p): reduction of function, systematic mutation set PMID:34663920

Phenotype: resistance to chemicals: decreased (ethylene glycol bis(2-aminoethyl)tetraacetic acid)
Parent terms: is a resistance to chemicals: decreased
